Organism: Xenopus laevis
Source: Gene Ontology annotations
Aspect: molecular function
Evidence codes: IDA direct assay; ISS sequence or structural similarity

Genes annotated directly (2):
- prmt5.S (protein arginine methyltransferase 5 S homeolog): enables, IDA PMID:23451136
- prmt6.S (protein arginine methyltransferase 6 S homeolog): enables, ISS

GO term: histone H2AR3 methyltransferase activity
Catalysis of the reaction: S-adenosyl-L-methionine + (histone H2A)-arginine (position 3) = S-adenosyl-L-homocysteine + (histone H2A)-N-methyl-arginine (position 3). This reaction is the addition of a methyl group to the arginine residue at position 3 of histone H2A.
Identifier: GO:0070612
Synonyms: histone H2AR3 arginine methyltransferase activity; histone methylase activity (H2A-R3 specific); histone methyltransferase activity (H2A-R3 specific); histone-arginine N-methyltransferase activity (H2A-R3 specific); histone-H2AR3 methyltransferase activity
Parent terms: is a protein-arginine N-methyltransferase activity; is a histone H2A methyltransferase activity
